Organism: Mus musculus
Source: miEAA, miRPathDB GO Biological process mature

microRNAs (5):
- mmu-miR-135a-5p
- mmu-miR-582-5p
- mmu-miR-532-5p
- mmu-miR-125b-2-3p
- mmu-miR-135b-5p

microRNA set: in utero embryonic development
